Gene set: Leucine isoleucine and valine metabolism
Species: Homo sapiens
Database: Harmonizome dataset WikiPathways Pathways 2024
Link: https://www.wikipathways.org/pathways/WP4686.html
Set type: pathway
Association: protein-pathway associations from curated pathways
Measurement: association by literature curation

Genes (24):
- DLD (dihydrolipoamide dehydrogenase)
- PCCA (propionyl-CoA carboxylase subunit alpha)
- HMGCLL1 (3-hydroxy-3-methylglutaryl-CoA lyase like 1)
- ACAD8 (acyl-CoA dehydrogenase family member 8)
- DBT (dihydrolipoamide branched chain transacylase E2)
- ACSF3 (acyl-CoA synthetase family member 3)
- HSD17B10 (hydroxysteroid 17-beta dehydrogenase 10)
- MCCC2 (methylcrotonyl-CoA carboxylase subunit 2)
- PCCB (propionyl-CoA carboxylase subunit beta)
- AUH (AU RNA binding methylglutaconyl-CoA hydratase)
- MLYCD (malonyl-CoA decarboxylase)
- MCCC1 (methylcrotonyl-CoA carboxylase subunit 1)
- MMUT (methylmalonyl-CoA mutase)
- ACADSB (acyl-CoA dehydrogenase short/branched chain)
- ALDH6A1 (aldehyde dehydrogenase 6 family member A1)
- BCAT2 (branched chain amino acid transaminase 2)
- IVD (isovaleryl-CoA dehydrogenase)
- HIBADH (3-hydroxyisobutyrate dehydrogenase)
- BCKDHA (branched chain keto acid dehydrogenase E1 subunit alpha)
- ACAT1 (acetyl-CoA acetyltransferase 1)
- BCKDHB (branched chain keto acid dehydrogenase E1 subunit beta)
- BCAT1 (branched chain amino acid transaminase 1)
- ECHS1 (enoyl-CoA hydratase, short chain 1)
- HIBCH (3-hydroxyisobutyryl-CoA hydrolase)
